PD011299
Homo sapiens, Probes & Drugs

Targets (8):
- CYP1A2 (cytochrome P450 family 1 subfamily A member 2): biochemical pActivity 7.1
- CYP2C19 (cytochrome P450 family 2 subfamily C member 19): biochemical pActivity 6.1
- CYP2C9 (cytochrome P450 family 2 subfamily C member 9): biochemical pActivity 5.5
- CYP2D6 (cytochrome P450 family 2 subfamily D member 6 (gene/pseudogene)): biochemical pActivity 5.5
- CYP3A4 (cytochrome P450 family 3 subfamily A member 4): biochemical pActivity 6.2
- HPGD (15-hydroxyprostaglandin dehydrogenase): biochemical pActivity 5.45
- HSD17B10 (hydroxysteroid 17-beta dehydrogenase 10): biochemical pActivity 6.2
- STAT6 (signal transducer and activator of transcription 6): biochemical pActivity 5.25
